IIeocolitis
Homo sapiens, DisGeNET, curated associations

UMLS: C0949272
Class: Disease or Syndrome

Associated genes (44):
- NOD2 (nucleotide binding oligomerization domain containing 2): score 0.33; CTD; 8 papers
- IL10 (interleukin 10): score 0.31; CTD; 1 papers
- TLR4 (toll like receptor 4): score 0.31; CTD; 1 papers
- CRP (C-reactive protein): score 0.30; CTD; 1 papers
- DNMT3A (DNA methyltransferase 3 alpha): score 0.30; CTD; 1 papers
- FN1 (fibronectin 1): score 0.30; CTD; 1 papers
- FPR2 (formyl peptide receptor 2): score 0.30; CTD; 1 papers
- FUT2 (fucosyltransferase 2 (H blood group)): score 0.30; CTD; 1 papers
- HLA-DRB1 (major histocompatibility complex, class II, DR beta 1): score 0.30; CTD; 1 papers
- IFNG (interferon gamma): score 0.30; CTD; 1 papers
- IGF1 (insulin like growth factor 1): score 0.30; CTD; 1 papers
- IL2RA (interleukin 2 receptor subunit alpha): score 0.30; CTD; 1 papers
- IL6 (interleukin 6): score 0.30; CTD; 2 papers
- IL12B (interleukin 12B): score 0.30; CTD; 1 papers
- LEP (leptin): score 0.30; CTD; 1 papers
- SMAD3 (SMAD family member 3): score 0.30; CTD; 1 papers
- MST1 (macrophage stimulating 1): score 0.30; CTD; 1 papers
- MTHFR (methylenetetrahydrofolate reductase): score 0.30; CTD; 1 papers
- NCF4 (neutrophil cytosolic factor 4): score 0.30; CTD; 1 papers
- PPARA (peroxisome proliferator activated receptor alpha): score 0.30; CTD; 1 papers
- PPARG (peroxisome proliferator activated receptor gamma): score 0.30; CTD; 1 papers
- PTPN2 (protein tyrosine phosphatase non-receptor type 2): score 0.30; CTD; 1 papers
- CCL2 (C-C motif chemokine ligand 2): score 0.30; CTD; 1 papers
- SLC11A1 (solute carrier family 11 member 1): score 0.30; CTD; 1 papers
- TCF7 (transcription factor 7): score 0.30; CTD; 1 papers
- TNF (tumor necrosis factor): score 0.30; CTD; 2 papers
- TYK2 (tyrosine kinase 2): score 0.30; CTD; 1 papers
- VTN (vitronectin): score 0.30; CTD; 1 papers
- PHOX2B (paired like homeobox 2B): score 0.30; CTD; 1 papers
- ADIPOQ (adiponectin, C1Q and collagen domain containing): score 0.30; CTD; 1 papers
- NR1H4 (nuclear receptor subfamily 1 group H member 4): score 0.30; CTD; 1 papers
- TLR9 (toll like receptor 9): score 0.30; CTD; 2 papers
- ATG16L1 (autophagy related 16 like 1): score 0.30; CTD; 2 papers
- BACH2 (BACH transcriptional regulator 2): score 0.30; CTD; 1 papers
- ERAP2 (endoplasmic reticulum aminopeptidase 2): score 0.30; CTD; 1 papers
- NLRP3 (NLR family pyrin domain containing 3): score 0.30; CTD; 1 papers
- TAGAP (T cell activation RhoGTPase activating protein): score 0.30; CTD; 1 papers
- IL23R (interleukin 23 receptor): score 0.30; CTD; 2 papers
- GPBAR1 (G protein-coupled bile acid receptor 1): score 0.30; CTD; 1 papers
- NKX2-3 (NK2 homeobox 3): score 0.30; CTD; 3 papers
- DENND1B (DENN domain containing 1B): score 0.30; CTD; 1 papers
- CCNY (cyclin Y): score 0.30; CTD; 1 papers
- CIBAR2 (CBY1 interacting BAR domain containing 2): score 0.30; CTD; 1 papers
- IRGM (immunity related GTPase M): score 0.30; CTD; 4 papers
